Pathway: Desipramine Action Pathway
Species: Rattus norvegicus
Database: PathWhiz, Enrichment Map gene sets
Identifier: PW000425
Note: members projected from human orthologs

Genes (28):
- Adra1a (adrenoceptor alpha 1A)
- Atp1a1 (ATPase Na+/K+ transporting subunit alpha 1)
- Atp1a2 (ATPase Na+/K+ transporting subunit alpha 2)
- Atp1a3 (ATPase Na+/K+ transporting subunit alpha 3)
- Atp1a4 (ATPase Na+/K+ transporting subunit alpha 4)
- Atp1b1 (ATPase Na+/K+ transporting subunit beta 1)
- Atp1b2 (ATPase Na+/K+ transporting subunit beta 2)
- Atp1b3 (ATPase Na+/K+ transporting subunit beta 3)
- Cacna1a (calcium voltage-gated channel subunit alpha1 A)
- Cacna2d2 (calcium voltage-gated channel auxiliary subunit alpha2delta 2)
- Cacnb1 (calcium voltage-gated channel auxiliary subunit beta 1)
- Chrna4 (cholinergic receptor nicotinic alpha 4 subunit)
- Chrnb2 (cholinergic receptor nicotinic beta 2 subunit)
- Cyp2d4 (cytochrome P450, family 2, subfamily d, polypeptide 4)
- Drd1 (dopamine receptor D1)
- Fxyd2 (FXYD domain-containing ion transport regulator 2)
- Grin1 (glutamate ionotropic receptor NMDA type subunit 1)
- Grin2a (glutamate ionotropic receptor NMDA type subunit 2A)
- Htr1a (5-hydroxytryptamine receptor 1A)
- Kcnd2 (potassium voltage-gated channel subfamily D member 2)
- Oprm1 (opioid receptor, mu 1)
- Pcsk2 (proprotein convertase subtilisin/kexin type 2)
- Pomc (proopiomelanocortin)
- Scn10a (sodium voltage-gated channel alpha subunit 10)
- Scn1b (sodium voltage-gated channel beta subunit 1)
- Slc6a2 (solute carrier family 6 member 2)
- Slc6a3 (solute carrier family 6 member 3)
- Slc6a4 (solute carrier family 6 member 4)
